# DG(18:1n7/0:0/22:5n6)

Organism: Homo sapiens
Source: Harmonizome dataset HMDB Metabolites of Enzymes
Set type: metabolite
Association: protein-metabolite associations by manual literature curation
Measurement: association by literature curation

Genes (108):
- AGK (acylglycerol kinase)
- AKAP13 (A-kinase anchoring protein 13)
- ARAF (A-Raf proto-oncogene, serine/threonine kinase)
- ARHGAP29 (Rho GTPase activating protein 29)
- ARHGAP45 (Rho GTPase activating protein 45)
- ARHGEF2 (Rho/Rac guanine nucleotide exchange factor 2)
- ARHGEF28 (Rho guanine nucleotide exchange factor 28)
- AWAT1 (acyl-CoA wax alcohol acyltransferase 1)
- AWAT2 (acyl-CoA wax alcohol acyltransferase 2)
- BRAF (B-Raf proto-oncogene, serine/threonine kinase)
- CDC42BPA (CDC42 binding protein kinase alpha)
- CDC42BPB (CDC42 binding protein kinase beta)
- CDC42BPG (CDC42 binding protein kinase gamma)
- CDIPT (CDP-diacylglycerol--inositol 3-phosphatidyltransferase)
- CDS1 (CDP-diacylglycerol synthase 1)
- CDS2 (CDP-diacylglycerol synthase 2)
- CEL (carboxyl ester lipase)
- CHPT1 (choline phosphotransferase 1)
- CIT (citron rho-interacting serine/threonine kinase)
- DAGLA (diacylglycerol lipase alpha)
- DAGLB (diacylglycerol lipase beta)
- DEF8 (differentially expressed in FDCP 8 homolog)
- DGAT1 (diacylglycerol O-acyltransferase 1)
- DGAT2 (diacylglycerol O-acyltransferase 2)
- DGAT2L6 (diacylglycerol O-acyltransferase 2 like 6)
- DGKA (diacylglycerol kinase alpha)
- DGKB (diacylglycerol kinase beta)
- DGKD (diacylglycerol kinase delta)
- DGKE (diacylglycerol kinase epsilon)
- DGKG (diacylglycerol kinase gamma)
- DGKH (diacylglycerol kinase eta)
- DGKI (diacylglycerol kinase iota)
- DGKK (diacylglycerol kinase kappa)
- DGKQ (diacylglycerol kinase theta)
- GAL3ST1 (galactose-3-O-sulfotransferase 1)
- GMIP (GEM interacting protein)
- KSR1 (kinase suppressor of ras 1)
- KSR2 (kinase suppressor of ras 2)
- LIPC (lipase C, hepatic type)
- LIPE (lipase E, hormone sensitive type)
- LIPF (lipase F, gastric type)
- LIPG (lipase G, endothelial type)
- LPL (lipoprotein lipase)
- MOGAT1 (monoacylglycerol O-acyltransferase 1)
- MOGAT2 (monoacylglycerol O-acyltransferase 2)
- MOGAT3 (monoacylglycerol O-acyltransferase 3)
- MYO9B (myosin IXB)
- PCYT1A (phosphate cytidylyltransferase 1A, choline)
- PGS1 (phosphatidylglycerophosphate synthase 1)
- PITPNM1 (phosphatidylinositol transfer protein membrane associated 1)
- PLCB1 (phospholipase C beta 1)
- PLCB2 (phospholipase C beta 2)
- PLCB3 (phospholipase C beta 3)
- PLCB4 (phospholipase C beta 4)
- PLCD1 (phospholipase C delta 1)
- PLCD3 (phospholipase C delta 3)
- PLCD4 (phospholipase C delta 4)
- PLCE1 (phospholipase C epsilon 1)
- PLCG1 (phospholipase C gamma 1)
- PLCG2 (phospholipase C gamma 2)
- PLCH1 (phospholipase C eta 1)
- PLCH2 (phospholipase C eta 2)
- PLCZ1 (phospholipase C zeta 1)
- PLEKHM1 (pleckstrin homology and RUN domain containing M1)
- PLEKHM3 (pleckstrin homology domain containing M3)
- PLPP1 (phospholipid phosphatase 1)
- PLPP2 (phospholipid phosphatase 2)
- PLPP3 (phospholipid phosphatase 3)
- PNLIP (pancreatic lipase)
- PNLIPRP1 (pancreatic lipase related protein 1)
- PNLIPRP2 (pancreatic lipase related protein 2 (gene/pseudogene))
- PNLIPRP3 (pancreatic lipase related protein 3)
- PNPLA2 (patatin like domain 2, triacylglycerol lipase)
- PNPLA3 (patatin like domain 3, 1-acylglycerol-3-phosphate O-acyltransferase)
- PNPLA4 (patatin like domain 4, phospholipase and triacylglycerol lipase)
- PRKCA (protein kinase C alpha)
- PRKCB (protein kinase C beta)
- PRKCD (protein kinase C delta)
- PRKCE (protein kinase C epsilon)
- PRKCG (protein kinase C gamma)
- PRKCH (protein kinase C eta)
- PRKCI (protein kinase C iota)
- PRKCQ (protein kinase C theta)
- PRKCZ (protein kinase C zeta)
- PRKD1 (protein kinase D1)
- PRKD2 (protein kinase D2)
- PRKD3 (protein kinase D3)
- RAF1 (Raf-1 proto-oncogene, serine/threonine kinase)
- RAPGEF2 (Rap guanine nucleotide exchange factor 2)
- RASGRP1 (RAS guanyl releasing protein 1)
- RASGRP2 (RAS guanyl releasing protein 2)
- RASGRP4 (RAS guanyl releasing protein 4)
- RASSF1 (Ras association domain family member 1)
- ROCK1 (Rho associated coiled-coil containing protein kinase 1)
- ROCK2 (Rho associated coiled-coil containing protein kinase 2)
- SGMS1 (sphingomyelin synthase 1)
- SGMS2 (sphingomyelin synthase 2)
- SLC27A1 (solute carrier family 27 member 1)
- STAC3 (SH3 and cysteine rich domain 3)
- TNS2 (tensin 2)
- TRPC3 (transient receptor potential cation channel subfamily C member 3)
- TRPC6 (transient receptor potential cation channel subfamily C member 6)
- TRPC7 (transient receptor potential cation channel subfamily C member 7)
- UNC13A (unc-13 homolog A)
- UNC13B (unc-13 homolog B)
- UNC13C (unc-13 homolog C)
- VAV2 (vav guanine nucleotide exchange factor 2)
- VAV3 (vav guanine nucleotide exchange factor 3)

Link: http://www.hmdb.ca/metabolites/HMDB56190
